GO term: regulation of megakaryocyte differentiation
Species: Gallus gallus
Database: Gene Ontology annotations
Description: Any process that modulates the frequency, rate or extent of megakaryocyte differentiation.
Identifier: GO:0045652
Parent terms: is a regulation of myeloid cell differentiation
Regulates: regulates megakaryocyte differentiation
Child terms with annotated genes: negative regulation of megakaryocyte differentiation (1); positive regulation of megakaryocyte differentiation (4)
Aspect: biological process
Evidence codes: IEA electronic annotation

Genes annotated directly (3):
- EIF6 (eukaryotic translation initiation factor 6): involved in, IEA
- CNOT4 (CCR4-NOT transcription complex subunit 4): involved in, IEA
- RBM15 (RNA binding motif protein 15): involved in, IEA

Further genes annotated to more specific terms (5):
HMGB2, KDM1A, MYB, PITHD1, SCIN
